Organism: Mus musculus
Source: Gene Ontology annotations
Aspect: biological process
Further genes annotated only to more specific terms: 944
Evidence codes: IBA biological aspect of ancestor; IDA direct assay; IEA electronic annotation; IGI genetic interaction; IMP mutant phenotype; ISO sequence orthology; ISS sequence or structural similarity

Genes annotated directly (79):
- Rack1 (receptor for activated C kinase 1): involved in, ISS
- Sik3 (SIK family kinase 3): acts upstream of or within, IMP (regulates intracellular protein localization) PMID:22318228
- Trim46 (tripartite motif-containing 46): involved in, IMP (has input Map2; occurs in sensory neuron of dorsal root ganglion; has start location axon hillock; has target end location axon initial segment) PMID:28426968; ISO; IEA
- Trim25 (tripartite motif-containing 25): involved in, IMP PMID:29125140
- Pmfbp1 (polyamine modulated factor 1 binding protein 1): acts upstream of or within, IMP PMID:34389728
- Ufl1 (UFM1 specific ligase 1): acts upstream of or within, ISO PMID:20531390 | involved in, ISO
- Dsp (desmoplakin): involved in, IMP PMID:17227889
- Itgb3 (integrin beta 3): involved in, IMP PMID:29038237
- Nlrp5 (NLR family, pyrin domain containing 5): involved in, IMP PMID:22357545
- Tmem231 (transmembrane protein 231): acts upstream of or within, IMP PMID:22179047 | involved in, IBA
- Arhgdig (Rho GDP dissociation inhibitor gamma): acts upstream of or within, IDA PMID:8939998
- Nckap1 (NCK-associated protein 1): acts upstream of or within, IMP (regulates intracellular protein localization) PMID:16831833
- Wasl (WASP like actin nucleation promoting factor): acts upstream of or within, IMP PMID:22966049
- Trim12a (tripartite motif-containing 12A): involved in, IBA
- Rabgap1l (RAB GTPase activating protein 1-like): acts upstream of or within, ISO PMID:16923123 | involved in, IBA
- Rab14 (RAB14, member RAS oncogene family): involved in, ISS; ISO; IEA
- Cnpy4 (canopy FGF signaling regulator 4): acts upstream of or within, ISO PMID:16338228
- Rnf168 (ring finger protein 168): acts upstream of or within, IMP PMID:24217620
- Hsp90aa1 (heat shock protein 90, alpha (cytosolic), class A member 1): involved in, IMP (occurs in hippocampal neuron; has input Kif5c; causally upstream of establishment of cell polarity) PMID:24286867; IEA
- Inppl1 (inositol polyphosphate phosphatase-like 1): involved in, ISS
- Ralgapa2 (Ral GTPase activating protein, alpha subunit 2 (catalytic)): acts upstream of or within, IMP PMID:21148297
- Dzip1l (DAZ interacting protein 1-like): involved in, ISS; ISO
- Notch4 (notch 4): acts upstream of or within, IDA PMID:24667410
- Bcl2 (B cell leukemia/lymphoma 2): acts upstream of or within, IMP (regulates intracellular protein localization) PMID:9950951
- Traf7 (TNF receptor-associated factor 7): acts upstream of or within, IDA PMID:16162816
- Cntln (centlein, centrosomal protein): acts upstream of or within, IMP PMID:34389728
- Mycbp2 (MYC binding protein 2, E3 ubiquitin protein ligase): acts upstream of or within, IMP (regulates intracellular protein localization) PMID:18031680
- Vip (vasoactive intestinal polypeptide): involved in, IDA PMID:9603988; IBA; ISO; IEA
- Khdc3 (KH domain containing 3, subcortical maternal complex member): involved in, IMP PMID:25936915; IMP PMID:29125140; ISS; ISO
- B9d1 (B9 protein domain 1): acts upstream of or within, IMP PMID:22179047
- Dmxl1 (Dmx-like 1): acts upstream of or within, IMP PMID:38984989
- Akt1 (Akt serine/threonine kinase 1): acts upstream of or within, IDA PMID:17715136; ISO | involved in, IMP (has input UniProtKB:P14672) PMID:9415393
- Ttc8 (tetratricopeptide repeat domain 8): acts upstream of or within, IMP PMID:21646512
- Prnp (prion protein): acts upstream of or within, IMP PMID:10037495
- Csnk1e (casein kinase 1, epsilon): involved in, IMP (has input Dvl2) PMID:17244647; IEA
- Ghrh (growth hormone releasing hormone): involved in, IBA
- Kdm1a (lysine (K)-specific demethylase 1A): acts upstream of or within, ISO PMID:24217620
- Wnt5a (WNT family member 5A): acts upstream of or within, IDA PMID:24305805 | involved in, IDA (has input Dvl2) PMID:17244647
- Sun5 (Sad1 and UNC84 domain containing 5): acts upstream of or within, IMP PMID:34389728
- Septin2 (septin 2): acts upstream of or within, IDA (regulates intracellular protein localization) PMID:14723703; IMP PMID:22179047
- Swap70 (SWA-70 protein): involved in, IMP PMID:15542837
- Vhl (von Hippel-Lindau tumor suppressor): acts upstream of or within, IMP PMID:22627278
- Adcyap1 (adenylate cyclase activating polypeptide 1): involved in, IDA PMID:9603988; IBA; ISO; IEA
- Celsr3 (cadherin, EGF LAG seven-pass G-type receptor 3): acts upstream of or within, IGI with Celsr2 PMID:20473291 | involved in, IEA
- Wnt8a (WNT family member 8A): acts upstream of or within, IMP (regulates intracellular protein localization) PMID:16256739
- Ddx4 (DEAD box helicase 4): acts upstream of or within, IMP (regulates intracellular protein localization) PMID:17141210
- Eps15 (EGFR pathway substrate 15): acts upstream of or within, IMP (has input RGD:3696) PMID:17868307
- Ralgapb (Ral GTPase activating protein, beta subunit (non-catalytic)): acts upstream of or within, IMP PMID:21148297
- Sgk1 (serum/glucocorticoid regulated kinase 1): acts upstream of or within, ISO
- Slc26a4 (solute carrier family 26, member 4): involved in, IMP PMID:16144965
- Six1 (sine oculis-related homeobox 1): acts upstream of or within, IGI with Six4 PMID:21884692
- Rsl1d1 (ribosomal L1 domain containing 1): acts upstream of or within, ISO PMID:17158916
- Sycp1 (synaptonemal complex protein 1): acts upstream of or within, IMP (regulates intracellular protein localization) PMID:16968740
- Ccne1 (cyclin E1): acts upstream of or within, IGI with Ccne2 PMID:24586195
- Dvl1 (dishevelled segment polarity protein 1): involved in, IEA
- Celsr2 (cadherin, EGF LAG seven-pass G-type receptor 2): acts upstream of or within, IGI with Celsr3 PMID:20473291; IMP PMID:20473291 | involved in, IEA
- Map2 (microtubule-associated protein 2): involved in, IMP (has input Trim46; occurs in sensory neuron of dorsal root ganglion; has start location axon initial segment; has target end location axon hillock) PMID:28426968; ISO
- Krt5 (keratin 5): involved in, IMP PMID:19267394
- Ehbp1l1 (EH domain binding protein 1-like 1): acts upstream of or within, IMP (occurs in apical cytoplasm) PMID:26833786
- Cdh1 (cadherin 1): acts upstream of or within, IMP PMID:15775979
- Aak1 (AP2 associated kinase 1): involved in, ISS; ISO
- Ooep (oocyte expressed protein): involved in, IMP PMID:29125140
- Ccne2 (cyclin E2): acts upstream of or within, IGI with Ccne1 PMID:24586195
- Stx6 (syntaxin 6): involved in, IMP (occurs in macrophage; has input Lamp1) PMID:22190682; ISO
- Hsp90ab1 (heat shock protein 90 alpha (cytosolic), class B member 1): involved in, IMP (occurs in hippocampal neuron; has input Kif5c; causally upstream of establishment of cell polarity) PMID:24286867; IEA
- C9orf72 (C9orf72, member of C9orf72-SMCR8 complex): involved in, IMP PMID:31651360
- Icmt (isoprenylcysteine carboxyl methyltransferase): acts upstream of or within, IMP PMID:23686339
- Arhgdia (Rho GDP dissociation inhibitor alpha): acts upstream of or within, IDA PMID:8939998
- Trim30b (tripartite motif-containing 30B): involved in, IBA
- Nnat (neuronatin): acts upstream of or within, IMP (regulates intracellular protein localization) PMID:15793245
- Tex15 (testis expressed gene 15 meiosis and synapsis associated): acts upstream of or within, IMP (regulates intracellular protein localization) PMID:18283110
- Cwh43 (cell wall biogenesis 43 C-terminal homolog): acts upstream of or within, IMP (has input L1cam) PMID:34380733
- Tmem184a (transmembrane protein 184a): acts upstream of or within, IMP PMID:18321981
- Cep120 (centrosomal protein 120): acts upstream of or within, IMP PMID:17920017 | involved in, IEA
- Six4 (sine oculis-related homeobox 4): acts upstream of or within, IGI with Six1 PMID:21884692
- Wdpcp (WD repeat containing planar cell polarity effector): involved in, ISS
- Parp1 (poly (ADP-ribose) polymerase family, member 1): acts upstream of or within, ISO PMID:24550317
- Bmper (BMP-binding endothelial regulator): involved in, IMP (has input Chrd) PMID:20807528
- Ptch1 (patched 1): acts upstream of or within, IMP (regulates intracellular protein localization) PMID:16489008 | involved in, IDA (has input UniProtKB:P13350) PMID:11331587

Genes annotated directly: involved in, ISO (11):
Atcay, Cdh2, Dnajb2, Ins1, Ins2, Mapk8, Myo1a, Myo5b, Picalm, Rab23, Tpr

Genes annotated directly: involved in, ISO; IEA (4):
- Rab8a (RAB8A, member RAS oncogene family)
- Dlg1 (discs large MAGUK scaffold protein 1)
- Tbc1d1 (TBC1 domain family, member 1)
- Tesk1 (testis specific protein kinase 1)

Genes annotated directly: involved in, IEA; ISO (11):
- Dnajb6 (DnaJ heat shock protein family (Hsp40) member B6)
- Rab9 (RAB9, member RAS oncogene family)
- Nkx3-1 (NK3 homeobox 1)
- Mmd (monocyte to macrophage differentiation-associated)
- Ppm1f (protein phosphatase 1F (PP2C domain containing))
- Casp3 (caspase 3)
- Vps4a (vacuolar protein sorting 4A)
- Sfn (stratifin)
- Trim17 (tripartite motif-containing 17)
- Mmd2 (monocyte to macrophage differentiation-associated 2)
- Dvl3 (dishevelled segment polarity protein 3)

Genes annotated directly: involved in, ISS; IEA; ISO (5):
Gsk3b, Usp8, Dsg2, Bora, Ywhag

Genes annotated directly: involved in, IBA; ISO (7):
- Camk1 (calcium/calmodulin-dependent protein kinase I)
- Plekhm2 (pleckstrin homology and RUN domain containing M2)
- Trim12c (tripartite motif-containing 12C)
- Trim30a (tripartite motif-containing 30A)
- Trim30c (tripartite motif-containing 30C)
- Trim30d (tripartite motif-containing 30D)
- Trim5 (tripartite motif-containing 5)

GO term: regulation of protein localization
Any process that modulates the frequency, rate or extent of any process in which a protein is transported to, or maintained in, a specific location.
Identifier: GO:0032880
Synonyms: regulation of cellular protein localisation; regulation of cellular protein localization; regulation of protein localisation
Parent terms: is a regulation of localization
Regulates: regulates intracellular protein localization
Child terms with annotated genes: regulation of establishment of protein localization (602); regulation of protein localization to lysosome (8); regulation of protein localization to cell-cell junction (6); regulation of protein localization to nucleus (182); regulation of protein localization to spindle pole body (1); regulation of protein localization to synapse (37); regulation of protein localization to microtubule (5); regulation of protein localization to cilium (14); regulation of protein localization to mitochondrion (27); negative regulation of protein localization (268); positive regulation of protein localization (537); regulation of protein localization to cell periphery (183); regulation of protein localization to centrosome (13); regulation of protein localization to chromosome, telomeric region (4); regulation of protein localization to phagocytic vesicle (3); regulation of protein localization to kinetochore (2); regulation of protein localization to membrane (213); regulation of protein localization to endoplasmic reticulum (5); regulation of protein localization to chromatin (13); regulation of protein localization to endosome (16); regulation of protein localization to cell leading edge (3); regulation of protein localization to cell surface (46)
